Organism: Homo sapiens
Source: UniBind robust binding sites (part 5 of 9)
Method: ChIP-seq peaks with a well-placed motif match, within 1000 bases of a transcription start site; from most of the collection's experiments

Genes with a site, most supported first, continued:
GAR1, GAR1-DT, ENSG00000250103, FAM241A, TIFA, PRSS12, PRDM5, QRFPR, BLTP1, BBS12, ENSG00000224786, SERF1AP1, ENSG00000280352, RAB33B, RAB33B-AS1, SCOC, ENSG00000196951, ELMOD2, AC097658.3, SMARCA5, GUSBP5, MIR4453HG, MIR4453, FHDC1, ENSG00000287642,
MND1, SFRP2, GUCY1A1, TMA16, CBR4, ENSG00000251445, HPF1, WWC2, WWC2-AS2, WWC2-AS1, STOX2, ENSG00000286256, ENSG00000289197, LINC02436, SNX25, SORBS2-AS1, SORBS2, RNA5SP174, RNA5SP175, LOC124900931, SLC12A7, IRX4, IRX4-DT, LOC124901165, ENSG00000250529,
MTRR, FASTKD3, DAP, DAP-DT, ENSG00000286970, FBXL7, MARCHF11, MYO10, MTMR12, TARS1, ENSG00000249572, RXFP3, ENSG00000290548, ENSG00000271874, RAI14, SPEF2, CPLANE1-AS1, AC034226.1, OSMR, ENSG00000249740, RICTOR, ENSG00000289196, FYB1, ENSG00000177738, PAIP1,
PELO-AS1, ITGA2, NDUFS4, MIR581, LOC124900976, AC034238.2, MCIDAS, IL6ST, IL6ST-DT, ENSG00000225940, AC008937.1, MIER3, GPBP1, ENSG00000289152, ENSG00000271257, PDE4D-AS1, AC008877.1, KIF2A, ENSG00000288643, SREK1IP1, CWC27, NLN, SGTB, SREK1, AC025442.1,
TILRLS, SLC30A5, CENPH, ENSG00000280187, GTF2H2C, MRPS27, ENSG00000272081, ARHGEF28, ANKDD1B, ENSG00000248127, TBCA, AP3B1, ENSG00000248909, LHFPL2, HOMER1, ZFYVE16, ENSG00000289317, SSBP2, ATG10, VCAN, EDIL3, EDIL3-DT, RASA1, MEF2C, ADGRV1,
LUCAT1, PCSK1, CAST, ENSG00000248202, SLCO4C1, AC024587.2, FBXL17, ENSG00000286503, MAN2A1, CDO1, LVRN, DMXL1, ENSG00000249494, ENSG00000249996, PPIC, PRDM6, PRDM6-AS1, LINC02240, PHAX, C5orf63, ENSG00000279446, AC011416.3, ISOC1, CDC42SE2, KIF3A,
ZCCHC10, ENSG00000287054, TCF7, JADE2, TXNDC15, PITX1, AC008406.3, EPIST, MACROH2A1, AC026691.1, AC034206.1, TGFBI, SMAD5, ENSG00000275646, HNRNPA0, PKD2L2, ENSG00000250159, BRD8, KIF20A, RNU6-572P, MATR3, PROB1, CXXC5, ENSG00000254363, EIF4EBP3,
SRA1, CD14, VTRNA1-3, PCDHAC2, AC010223.1, ENSG00000288892, AC005618.1, ENSG00000228737, DIAPH1, HDAC3, ENSG00000289478, AC005740.4, ARHGAP26, ENSG00000250407, FBXO38, CSNK1A1, ARHGEF37, PPARGC1B, PDGFRB, CAMK2A, ENSG00000254333, TNIP1, ENSG00000289970, GM2A, SLC36A1,
HAND1, GEMIN5, AC008676.1, THG1L, CLINT1, ENSG00000279204, CCNJL, C1QTNF2, GABRB2, MAT2B, WWC1, DOCK2, KCNIP1, ENSG00000253348, NPM1, FGF18, AC011410.1, FBXW11, ENSG00000288799, LOC105377730, RPL26L1, RPL26L1-AS1, CREBRF, RNA5SP200, STC2,
ENSG00000253959, ENSG00000248293, SFXN1, SNCB, UNC5A, NSD1, DDX41, FAM193B, ENSG00000272459, N4BP3, RMND5B, HNRNPAB, ENSG00000289390, ENSG00000253698, ZNF354B, ZFP2, MGAT4B, SQSTM1, RASGEF1C, CNOT6, MGAT1, LINC01962, TRIM7, FOXQ1, FOXC1,
WRNIP1, SERPINB9, BPHL, TUBB2A, ENSG00000288840, PSMG4, FAM50B, DSP, LOC105374910, ENSG00000181355, AL138885.2, AL138885.3, TMEM170B, LINC02530, PHACTR1, SIRT5, MCUR1, JARID2-AS1, ATXN1, RNA5SP204, KIF13A, AL022726.1, ENSG00000227803, ENSG00000288851, LINC02828,
CARMIL1, H2BC6, ENSG00000283064, H3C6, H4C6, H4C8, ENSG00000289447, BTN2A1, GUSBP2, H1-5, H3C12, AL358933.1, ZSCAN16-AS1, ENSG00000226314, ENSG00000176933, ZKSCAN3, ZSCAN12, ENSG00000204709, HLA-F, ENSG00000225864, HLA-J, ENSG00000237669, TRIM39, HCG18, ENSG00000270604,
C6orf136, MDC1, POU5F1, MIR6832, CSNK2B, GPANK1, LY6G5C, HSPA1A, HSPA1L, ZBTB12, SKIC2, NELFE, GPSM3, HLA-DMA, ENSG00000248993, AL645941.1, SLC39A7, RNY4P10, RXRB, HCG25, VPS52, RPS18, CUTA, BAK1, GRM4,
ENSG00000288879, HMGA1, SMIM29-AS1, SMIM29, ILRUN, ILRUN-AS1, SNRPC, TEAD3, FKBP5, ENSG00000288747, BRPF3, ENSG00000246982, CDKN1A, DINOL, RNF8, ZFAND3, ZFAND3-DT, SAYSD1, KCNK5, NFYA, OARD1, TREML1, ENSG00000290034, MDFI, TFEB,
GUCA1A, TRERF1, PEX39, GNMT, SRF, ENSG00000231881, HSP90AB1, SLC35B2, RCAN2-DT, ADGRF5, LOC128031835, ELOVL5, ZNF451, PTP4A1, AL135905.1, LOC128125822, COL9A1, FAM135A, FAM135A-AS1, LINC00472, KCNQ5, ENSG00000285844, KHDC1-AS1, ENSG00000243501, CGAS,
SLC17A5, CDC50A, TMEM30A-DT, PHIP, AL356776.2, ELOVL4, LOC124901351, TTK, DOP1A, SNHG5, HTR1E, CASP8AP2, KLHL32, POU3F2, FBXL4, FAXC, TSTD3P, SIM1, CRYBG1, AL356859.1, RTN4IP1, QRSL1, CD24, SCML4, FOXO3,
ARMC2, CCDC162P, SMPD2, PPIL6, TUBE1, FAM229B, HDAC2, ENSG00000228624, FRK, CALHM6, VGLL2, ENSG00000287253, FAM184A, MAN1A1, AL078600.1, RNF217, RNF217-AS1, RSPO3, RNF146, ENSG00000289190, CCN2, MOXD1, STX7, ENSG00000213122, TARID,
PERP, VTA1, NMBR, HYMAI, STX11, FBXO30, EPM2A-DT, PPP1R14C, FBXO5, AL080276.2, CNKSR3, TIAM2, IGF2R, RPL37AP4, ENSG00000289838, ENSG00000235994, DACT2, ENSG00000223485, PHF10, ERMARD, DYNLT2, AL596442.4, LINC03014, LINC03015, GET4,
GPR146, CHLSN, ZFAND2A, ZFAND2A-DT, INTS1, PSMG3-AS1, ELFN1, CHST12, LFNG, TTYH3, ENSG00000288792, PFDN4P1, GNA12, RN7SKP130, SDK1, SDK1-AS1, AC072054.1, AC092171.4, INTS15, ZNF853, ZNF316, AC073343.2, TWIST1, AC003986.3, ITGB8-AS1,
RPL23P8, DNAH11, SNHG26, GPNMB, ENSG00000289109, OSBPL3, SPMIP4, ENSG00000289053, HOTAIRM1, ENSG00000276771, HOXA4, CHN2, ENSG00000196295, CRHR2, ENSG00000290103, ENSG00000250424, RP9P, FKBP9, BBS9, DPY19L1, ENSG00000287249, HERPUD2, HERPUD2-AS1, SEPTIN7, SEPTIN7-DT,
ELMO1, ENSG00000290084, TRGV1, MPLKIP, SUGCT, STK17A, MRPS24, POLR2J4, ENSG00000273432, ENSG00000290872, POLD2, ZMIZ2, PPIA, PURB, AC004854.2, DDC, COBL, ZNF736, ZNF107, GUSB, ASL, ENSG00000289177, GTF2IRD1P1, GALNT17, SBDSP1,
PMS2P7, STAG3L3, TBL2, VPS37D, ELN, CLIP2, ENSG00000287815, GTF2IRD1, GTF2I, RCC1L, GTF2IRD2B, YWHAG, ZP3, LINC03009, GSAP, ENSG00000273341, RSBN1L, APTR, PCLO, ELAPOR2, DMTF1, DMTF1-AS1, TMEM243, ABCB1, RUNDC3B,
CFAP69, ENSG00000289836, CDK14, GNG11, BET1, SGCE, PEG10, LOC107986822, BHLHA15, TECPR1, AC004522.3, NYAP1, AC092849.3, FBXO24, PCOLCE, POP7, EPHB4, TRIP6, MIR6875, ACHE, MUC12-AS1, CLDN15, IFT22, ENSG00000290830, ALKBH4,
LRWD1, MIR5090, PMPCB, RELN, PUS7, RINT1, ATXN7L1, SYPL1, NAMPT, NAMPT-AS1, LAMB1, PNPLA8, TMEM168, CTTNBP2, CPED1, WNT16, FEZF1, WASL, WASL-DT, PRRT4, ENSG00000242588, ENSG00000273270, TNPO3, TPI1P2, TSPAN33,
SMO, NRF1, AC078846.1, MIR96, MIR183, AC084864.1, KLHDC10, LINC03008, TMEM209, CPA1, MEST, COPG2, AC234644.2, PODXL, WDR91, KLRG2, PARP12, RAB19, SSBP1, WEE2-AS1, ZYX, EPHA1, AC005229.4, PDIA4, AC073314.1,
ZNF746, ZNF467, SSPOP, RARRES2, ENSG00000289052, ATG9B, GBX1, ENSG00000290095, ENSG00000239911, KMT2C, FABP5P3, ACTR3B, ENSG00000289146, AC006348.1, HTR5A, AC009403.3, NOM1, UBE3C, AC006372.2, ENSG00000225365, PTPRN2, NCAPG2, FBXO25, TDRP, DLGAP2,
LOC401442, AC245519.1, ENSG00000284620, LINC02950, ENSG00000254367, PPP1R3B, ENSG00000248538, FAM167A, AC069185.1, ENSG00000255052, PCM1, INTS10, ATP6V1B2, LZTS1, HR, HRURF, REEP4, POLR3D, MIR320A, PPP3CC, C8orf58, RHOBTB2-AS1, TNFRSF10C, R3HCC1, LOXL2-AS1,
ENTPD4, ENSG00000253390, BNIP3L, SDAD1P1, DPYSL2, ELP3, KIF13B, LOC101929470, SARAF, AC044849.1, NRG1, UNC5D, ERLIN2, LOC102723701, BRF2, RAB11FIP1, ENSG00000285880, NSD3, AC087623.2, LETM2, FGFR1, TACC1, HTRA4, AC113133.1, MIR486-1,
MIR486-2, AP3M2, AC103724.3, RNF170, HOOK3, ENSG00000253330, PRKDC, ENSG00000289275, ENSG00000279881, SNTG1, OPRK1, LINC02984, SOX17, TOX-DT, TOX, RAB2A, AC022182.1, CLVS1, YTHDF3, ENSG00000270673, BHLHE22, BHLHE22-AS1, CYP7B1, AC104232.3, ADHFE1,
ENSG00000285791, AC009879.4, VCPIP1, C8orf44-SGK3, TCF24, PRDM14, SBSPON, RDH10, LOC124902076, FABP5, AC011773.1, CA13, ENSG00000258256, WWP1, ENSG00000253553, RNU6-925P, NECAB1, MIR378D2, RAD54B, VIRMA, VIRMA-DT, NDUFAF6, CCNE2, GDF6, SDC2,
LAPTM4B, POP1, RIDA, NIPAL2, ENSG00000229625, AP000424.2, PABPC1, ENSG00000253395, NACA4P, GRHL2, GRHL2-DT, ENSG00000289048, KLF10, RPL5P24, ENSG00000250929, FZD6, CTHRC1, ZFPM2, ANGPT1, TRPS1, LINC00536, TBC1D31, SACK1A, ENSG00000253258, C8orf76,
ATAD2, NTAQ1, TMEM65, SQLE, SQLE-DT, AC084116.1, CYRIB, ST3GAL1, ENSG00000261220, ENSG00000289050, ZFAT, AC083843.2, KCNK9, TRAPPC9, CHRAC1, ENSG00000254197, GPR20, AC134682.1, ARC, JRK, THEM6, LNCOC1, AC108002.1, SLURP1, ENSG00000253196,
ENSG00000291308, LY6L, GPIHBP1, ENSG00000272172, ZNF696, RHPN1, RHPN1-AS1, MAFA, GSDMD, MROH6, ENSG00000255050, GFUS, MAPK15, SCRIB, PUF60, SPATC1, OPLAH, SHARPIN, MAF1, HGH1, HSF1, BOP1, DGAT1, SLC52A2, FBXL6,
VPS28, TONSL, PPP1R16A, ZNF250, ZNF16, DOCK8, DMRT2, PUM3, ENSG00000289552, ENSG00000228322, PLPP6, AK3, AL353151.2, ERMP1, UHRF2, ENSG00000289969, ENSG00000237137, CNTLN, SAXO1, RRAGA, ACER2, AL391834.3, FOCAD, FOCAD-AS1, SNORA30B,
ENSG00000235108, MTAP, ENSG00000264545, CDKN2A, CDKN2B, TUSC1, TZMP1, SUGT1P1, SPMIP6, ENHO, SIGMAR1, PIGO, PIGO-AS1, LOC101926948, GLIPR2, ENSG00000236156, LOC105376060, RNA5SP283, LINC01410, AL512625.3, ADGRF5P1, FXN, ENSG00000285130, SMC5, ENSG00000268364,
TRPM3, ABHD17B, C9orf85, C9orf40, ENSG00000203321, PCSK5, VPS13A, VPS13A-AS1, CEP78, ENSG00000289440, PSAT1, RASEF, AL499602.1, UBQLN1, UBQLN1-AS1, GKAP1, LOC124900638, AGTPBP1, ENSG00000287750, S1PR3, SECISBP2, ENSG00000231799, ENSG00000225511, IARS1, BICD2,
LOC101929748, ENSG00000288271, WNK2, FAM120A, SLC71A2, PTCH1, AL354861.3, ZNF367, AL133477.3, HABP4, SLC71A3P, ENSG00000159712, ENSG00000235494, PTCSC2, MSANTD3, ZNF462, KLF4, PTPN3, LPAR1, PTGR1, UGCG, PRPF4, CDC26, ENSG00000237073, WHRN,
ATP6V1G1, TEX48, TRIM32, ASTN2, FBXW2, B3GALT9, C5, GSN-AS1, RC3H2, STRBP, NR6A1, ARPC5L, GOLGA1, LMX1B-DT, RALGPS1, TTC16, PTRH1, TOR2A, CDK9, MIR3960, MIR2861, MIR4672, PTGES2-DT, GOLGA2, SWI5,
SLC27A4, GLE1, DYNC2I2, PKN3, ZDHHC12, ENSG00000223478, ZER1, TBC1D13, ENDOG, ENSG00000251184, NUP188, DOLK, MIGA2, ENSG00000204055, ENSG00000224307, AL353803.5, AL391056.2, ASB6, PRRX2, ENSG00000288956, HMCN2, ASS1, ENSG00000289933, FUBP3, POMT1,
BARHL1, GFI1B, GBGT1, ENSG00000285245, ABO, REXO4, BRD3OS, WDR5, ENSG00000273249, AL669970.2, OLFM1, PPP1R26-AS1, LOC101928525, LOC102723971, LINC02846, QSOX2, SEC16A, C9orf163, SNHG7, RABL6, EDF1, NPDC1, RNF229, RNF224, TUBB4B,
CIMIP2A, STPG3-AS1, NELFB, MRPL41, ARRDC1, ENSG00000283411, CACNA1B, PLCXD1, GTPBP6, SLC25A6, AKAP17A, ENSG00000169084, ZBED1, CD99P1, MIR6089, LINC03112, CD99, GYG2, PNPLA4, SHROOM2, MSL3, FRMPD4, TRAPPC2, GEMIN8, PIR,
AP1S2, ADGRG2, PDHA1, PCYT1B, MAGEB3, NR0B1, GK, TMEM47, ENSG00000288856, MED14, ENSG00000234636, DDX3X, NYX, ENSG00000231566, ZNF41, ENSG00000196741, ZNF182, SPACA5, FTSJ1, PORCN, PORCN-DT, SUV39H1, PIM2, GPR173, KANTR,
AL591212.1, SMC1A, RIBC1, HSD17B10, ENSG00000275387, ZXDB, LINC01278, AR, STARD8, NALF2, KIF4A, PDZD11, MED12, OGT, NHSL2, UPRT, ZNF711, SATL1, XKRX, ZMAT1, Z69733.1, ENSG00000288597, MORC4, KCNE5, ACSL4,
ENSG00000289365, KIAA1210, PGRMC1, SEPTIN6, ENSG00000279601, SOWAHD, UPF3B, STAG2, ENSG00000232412, APLN, XPNPEP2, ENSG00000235189, AIFM1, AL139234.1, ZNF280C, ENSG00000228089, RTL8C, RTL8A, SLC9A6, MAP7D3, ATP11C, MTM1, CD99L2, ENSG00000224963, ENSG00000260081,
CCNQ, DUSP9, ARHGAP4, HCFC1, TMEM187, DKC1, NOC2L, PLEKHN1, AL645608.7, RNF223, LINC01342, MIR429, AL390719.2, DVL1, SSU72, SLC35E2B, GABRD, AL590822.1, AL139246.5, PRXL2B, AL008733.1, ENSG00000279839, ARHGEF16, TP73, Z98886.1,
ENSG00000289893, AL031848.2, HES2, MIR4252, THAP3, DNAJC11, CAMTA1, ENSG00000237436, VAMP3, ERRFI1, ENSG00000238290, ENSG00000227634, ENO1, ENO1-AS1, CTNNBIP1, RBP7, PGAM1P11, ENSG00000215785, TARDBP, DRAXIN, RNU5E-4P, MIR4632, DHRS3, ENSG00000288927, PDPN,
TMEM82, ARHGEF19, ENSG00000291077, NECAP2, CROCCP2, ENSG00000186301, ENSG00000268869, RNU1-2, ENSG00000286898, ATP13A2, PADI4, PADI6, PAX7, IFFO2, MRTO4, EMC1, CAPZB, PLA2G2E, UBXN10, AL663074.1, NBPF3, ALPL, RAP1GAP, ENSG00000283234, LINC00339,
LINC01635, ENSG00000289694, ASAP3, E2F2, ID3, ELOA, MYOM3, ENSG00000229162, MAN1C1, AL020996.3, ENSG00000223624, EXTL1, CNKSR1, AL512408.1, SLC9A1, IFI6, CHMP1AP1, ATP5IF1, ENSG00000290123, GMEB1, OPRD1, EPB41, MECR, PTPRU, LAPTM5,
LOC400748, SDC3, PUM1, ENSG00000215900, SERINC2, COL16A1, ADGRB2, AL354919.1, TXLNA, HDAC1, AZIN2, CSMD2, C1orf94, NCDN, KIAA0319L, TFAP2E-AS1, PSMB2, ADPRS, COL8A2, STK40, CSF3R, GRIK3, MIR6732, RSPO1, EPHA10,
YRDC, C1orf122, ENSG00000284623, LINC01343, AKIRIN1, PPIE, LINC02811, ENSG00000213172, ZFP69B, ZFP69B-DT, MIR30C1, ZMYND12, PPCS, YBX1, CLDN19, CFAP144, EBNA1BP2, CFAP57, MIR6733, AL139289.3, ATP6V0B, ENSG00000285649, B4GALT2, ERI3-IT1, PTCH2,
ENSG00000226499, ZSWIM5, TOE1, MUTYH, ENSG00000227857, POMGNT1, ATPAF1, PDZK1IP1, AL135960.1, LINC01738, TRABD2B, AL391844.1, ELAVL4, LOC105378710, DMRTA2, AL049637.2, FAF1, KTI12, AL445685.1, ENSG00000285839, TXNDC12, TUT4, ZYG11B, ENSG00000235563, CZIB,
CZIB-DT, AC119428.2, RNU7-95P, GLIS1, YIPF1, PARS2, DHCR24, AC096536.2, TMEM61, LOC105378736, PCSK9, USP24, LINC01767, PRKAA2, JUN, ENSG00000270549, DOCK7, DOCK7-DT, LINC01739, AL162400.3, LINC01359, LEPR, LEPROT, PDE4B-AS1, GADD45A,
GNG12, MIGA1, RNA5SP21, ENSG00000233008, MIR4423, AC092807.3, AC092807.1, COL24A1, ODF2L, ENSG00000286758, GBP2, RN7SL653P, EPHX4, ENSG00000289483, MTF2, ARHGAP29, SLC44A3, TLCD4, TLCD4-RWDD3, MIR137HG, MIR137, MIR2682, SLC35A3, AC118553.1, ENSG00000283761,
VCAM1, COL11A1, RNPC3, RNPC3-DT, ENSG00000280186, HENMT1, AL160171.1, CFAP276, ELAPOR1, CELSR2, PSMA5, ATXN7L2, AMPD2, GSTM1, AL158847.1, ALX3, SLC6A17-AS1, LAMTOR5, KCND3, TAFA3, ENSG00000224167, AL591742.2, SYT6, TRIM33, CSDE1,
SIKE1, SLC22A15, AL390066.1, PTGFRN, AL157904.1, MAN1A2, WDR3, GDAP2, SPAG17, LOC105378930, ZNF697, PHGDH, SEC22B, NBPF26, NOTCH2NLR, ENSG00000233586, AC246785.3, RNVU1-2A, LINC01145, GPHRA, NBPF25P, ANKRD35, ITGA10, PEX11B, GNRHR2,
AC243547.2, HJV, RNVU1-8, AC241644.3, GJA5, GPHRB, RNVU1-27, PDE4DIP, LINC00869, LOC124904411, H2BC18, H2BC21, ENSG00000285554, RNU2-17P, TARS2, MIR4257, RFX5, RFX5-AS1, POGZ, RORC, LCEP1, S100A8, ENSG00000238279, S100A6, S100A14,
SNAPIN, SLC27A3, EFNA4, EFNA4-EFNA3, EFNA1, DPM3, ENSG00000273088, MTX1, GBA1, ENTREP3, SCAMP3, ASH1L, MSTO1, ASH1L-AS1, ENSG00000203761, RAB25, TMEM79, SMG5, TSACC, CCT3, AL139130.1, MRPL24, PEAR1, LRRC71, FCRL3-AS1,
KIRREL1, AL590560.2, CASQ1, PEX19, F11R, UFC1, PPOX, ENSG00000290115, PCP4L1, MPZ, ENSG00000289141, FCGR2A, OLFML2B, NOS1AP, RGS5, PBX1-AS1, PRELID1P7, ENSG00000203307, LOC112268276, AL596087.3, CREG1, DPT, FIRRM, METTL18, SCYL3,
NTMT2, PRRX1, PRRC2C, METTL13, C1orf105, RABGAP1L-DT, SOAT1, ENSG00000229407, XPR1, KIAA1614, CACNA1E, RGS8, NPL, SHCBP1L, NMNAT2, B3GALT2, NR5A2, ZNF281, CAMSAP2, AC103925.1, PKP1, TNNI1, IPO9, IPO9-AS1, SHISA4,
PTPRVP, LGR6, LOC124900426, CYB5R1, MYOG, PRELP, SOX13, AL592146.1, ERLNC1, ENSG00000226330, ENSG00000240219, RBBP5, LEMD1-DT, BLACAT1, RNU2-19P, SLC60A1, SLC41A1, RASSF5, DYRK3, DYRK3-AS1, MAPKAPK2, IL10, ENSG00000237074, CR2, ENSG00000203709,
CD34, MIR205HG, IRF6, ENSG00000289700, ENSG00000203706, RD3, AC105275.1, AL356310.1, LINC00538, SMYD2, RRP15, SLC30A10, CAPN8, CAPN2, FBXO28, RNU6-1008P, NVL, DNAH14, LBR, EPHX1, AL117348.1, LINC01703, ENSG00000270598, ACBD3, MIXL1,
LIN9, ENSG00000275406, ZNF678, MIR5008, WNT3A, C1orf35, IBA57-DT, LOC124904535, ENSG00000288862, AGT, ARV1, TRIM67, ENSG00000287450, NTPCR, PCNX2, ENSG00000251508, AL713868.1, TARBP1, AL160408.2, LINC01348, TOMM20, SNORA14B, AL359921.2, MTCO1P38, EXO1,
ENSG00000288723, PLD5, ENSG00000225401, ENSG00000238224, SMYD3, ZNF669, ENSG00000290683, TRIM58, ENSG00000226191, ENSG00000289367, GTPBP4, AL359878.1, PFKP, ENSG00000278419, ENSG00000229672, KLF6, ENSG00000288755, CALML5, LOC105376380, AL596094.1, ITIH5, TAF3, USP6NL, USP6NL-AS1, ECHDC3,
CAMK1D, SEPHS1, ENSG00000289585, ENSG00000235410, SUV39H2, ENSG00000272853, NMT2, ITGA8, ST8SIA6, DNAJC1, PIP4K2A, MSRB2, ENSG00000286924, OTUD1, AL512603.2, MYO3A, LOC101929073, ENSG00000236894, ABI1, ANKRD26, ODAD2, AL390866.1, AL359532.1, ZEB1, ENSG00000233825,
AL353600.2, MIR4683, ENSG00000287528, FZD8, ZNF33B, LOC105378268, RET, CSGALNACT2, CSGALNACT2-DT, RASGEF1A, LINC02633, ENSG00000285712, SNORD3J, ZNF32, ENSG00000226808, ALOX5, MARCHF8, GPRIN2, GDF10, ENSG00000279822, ENSG00000231906, ASAH2B, AL589794.2, CDK1, RHOBTB1,
LOC107984236, LINC00845, TMEM26, TMEM26-AS1, RTKN2, ZNF365, ENSG00000285837, LOC283045, ADO, EGR2, HNRNPH3, VPS26A, MACROH2A2, NPFFR1, ADAMTS14, PCBD1, LOC105378355, CHST3, SPOCK2, ENSG00000288559, CFAP70, BMS1P4-AGAP5, GLUD1P3, BMS1P4, ENSG00000290737,
POFUT4, ENSG00000279689, CHCHD1, ENSG00000288823, CAMK2G, VCL, AP3M1, VDAC2, AC010997.3, LINC00856, AL359195.1, PRXL2A, NRG3, AL096706.1, GHITM, AL603756.1, RN7SKP238, GRID1, AL844892.2, RPL7AP8, ADIRF, STAMBPL1, CH25H, IFIT2, LOC124902477,
IFIT3, CPEB3, MARCHF5, FFAR4, RBP4, TBC1D12, ALDH18A1, TCTN3, ENSG00000270099, SLIT1-AS1, ANKRD2, CRTAC1, CNNM1, ENSG00000257582, ENTPD7, AL133353.1, CHUK, ENSG00000227492, LBX1-AS1, LINC03191, AL133387.1, POLL, DPCD, OGA, KCNIP2-AS1,
PPRC1, FBXL15, SLC68A1, ARL3, SFXN2, NT5C2, NEURL1, AL121929.1, GSTO1, GSTO2, SORCS3, SORCS1, SMNDC1, DUSP5, RBM20, ENSG00000289954, ZDHHC6, VTI1A, TCF7L2, HABP2, PLEKHS1, ADRB1, CCDC186, MIR2110, ENSG00000230165,
AFAP1L2, LOC101927692, PNLIPRP1, SHTN1, AC023283.1, VAX1, SLC18A2, SLC18A2-AS1, GRK5, PLPP4, ATE1, ENSG00000226864, PSTK, EEF1AKMT2, ENSG00000258539, ABRAXAS2, TEX36-AS1, EDRF1, EDRF1-DT, AL158835.2, BCCIP, UROS, ADAM12, PTPRE, AL158166.1,
C10orf143, GLRX3, TCERG1L, BNIP3, JAKMIP3, DPYSL4, STK32C, LRRC27, PWWP2B, KNDC1, CYP2E1, AC136475.3, IFITM3, RASSF7, LMNTD2, CDHR5, DRD4, TMEM80, TALDO1, PANO1, RPLP2, MUC5B, BRSK2, IFITM10, AC068580.5,
SYT8, LSP1, MIR483, IGF2, CD81-AS1, TRPM5, COX6CP18, CDKN1C, PHLDA2, LOC101927708, ENSG00000284639, XNDC1CP, ARFIP2, TIMM10B, ENSG00000283977, RRP8, ILK, AC091564.2, DCHS1, MRPL17, ZNF215, CYB5R2, TUB, AKIP1, C11orf16,
DENND5A, LINC02709, ENSG00000254554, AMPD3, IRAG1, CTR9, EIF4G2, LOC101928053, USP47, AC124276.1, PARVA, ENSG00000254670, ENSG00000254791, LINC02683, SPON1, CALCP, MIR6073, ENSG00000290957, LINC02729, KCNC1, HPS5, GTF2H1, LDHC, ENSG00000256282, ENSG00000255270,
NAV2, GAS2, MUC15, LGR4, LGR4-AS1, ENSG00000240036, AC110058.1, KCNA4, AL035078.3, PRRG4, DEPDC7, TCP11L1, KIAA1549L, FBXO3, LINC02722, LMO2, ENSG00000255427, HSD17B12, ALKBH3, ENSG00000246250, AC010768.2, LINC02704, CRY2, ENSG00000255007, DGKZ,
ZNF408, ARHGAP1, CSTPP1, KF459542.1, NUP160, AP000781.1, ZDHHC5, MED19, TMX2, TMX2-CTNND1, ZFP91, ENSG00000255073, DTX4, WARS1P1, PATL1, CBLIF, RNU6-933P, VPS37C, TMEM216, AP003559.1, RPLP0P2, MYRF, MIR1908, BEST1, SCGB1D2,
SCGB2A2, TMEM223, MIR6514, NXF1, TEX54, SNORD27, ENSG00000285388, RTN3, FLRT1, AP000721.2, DNAJC4, PLCB3, CATSPERZ, PRDX5, TRMT112, LOC102723878, LINC02723, MEN1, SAC3D1, ZNHIT2, AP003068.3, ENSG00000278952, DPF2, SLC25A45, ENSG00000278050,
ENSG00000275948, ENSG00000279093, ZNRD2, ENSG00000260233, FAM89B, CCDC85B, SART1, RAB1B, ENSG00000254762, YIF1A, CD248, PELI3, CTSF, CCS, CCDC87, RBM14, RBM14-RBM4, TOP6BL, ANKRD13D, GSTP1, NDUFV1, NDUFV1-DT, ENSG00000254883, ENSG00000254610, ENSG00000290995,
UNC93B1, PPP6R3, IGHMBP2, MRPL21, MRGPRF-AS1, TPCN2, LINC02747, LTO1, FGF19, FGF3, ANO1, AP003555.2, FADD, KRTAP5-10, AP000867.5, FAM86C1P, ENSG00000291186, ANAPC15, FOLR1, ENSG00000256633, MRPL48, DNAJB13, UCP2, AP003717.4, POLD3,
RNF169, ARRB1, AP002815.1, SERPINH1, ENSG00000255326, MAP6, AP000785.1, ENSG00000254755, PRCP, RAB30-DT, ANKRD42, ANKRD42-DT, TMEM135, GRM5, SLC36A4, DEUP1, TAF1D, BKGD, ENSG00000284057, LOC100420801, FAM76B, CEP57, ARHGAP42-AS1, PGR, ENSG00000282728,
AP000942.2, BIRC2, ENSG00000288833, GUCY1A2, POGLUT3, PTS, DRD2, HTR3B, ZBTB16, REXO2, CADM1, AP006216.3, ENSG00000235910, APOA1, PCSK7, RNF214, FXYD6-AS1, UBE4A, TMEM25, TTC36-AS1, PHLDB1, AP004609.1, MIR4492, SLC37A4, MCAM,
C1QTNF5, ENSG00000263873, NECTIN1-AS1, ENSG00000288047, TRIM29, SORL1-AS1, MIR125B1, MIR100HG, SNORD14E, SCN3B, ENSG00000290080, PANX3, ENSG00000255045, ESAM, ENSG00000149557, STT3A, FOXRED1, SRPRA, ENSG00000257271, LOC101929473, ENSG00000289936, ENSG00000289223, SNX19, AP002856.2, NTM,
AP003025.2, ENSG00000256540, SLC6A12, DCP1B, AC005342.1, ENSG00000255669, ENSG00000256030, ITFG2, ENSG00000258325, TULP3, CRACR2A, ENSG00000283138, FGF23, KCNA1, AC005906.2, AC006063.4, KCNA5, CHD4, ENSG00000285238, COPS7A, CD4, GPR162, CDCA3, USP5, C12orf57,
U47924.2, LPCAT3, CLSTN3, AC018653.3, SLC2A14, LINC00937, ENSG00000284673, AICDA, ENSG00000249790, ENSG00000256904, A2M, MAGOHB, IQSEC3P2, DDX55P1, BCL2L14, LRP6, RPL37AP9, EMP1, ATF7IP, H2AJ, ENSG00000289909, AC007655.1, RERG, PTPRO, LMO3,
ENSG00000256879, RECQL, GOLT1B, SSPN-AS1, INTS13, FGFR1OP2, STK38L, ERGIC2, TMTC1, TSPAN11, SINHCAF, ENSG00000276058, RPLP2P4, ALG10B, SLC2A13, PDZRN4, ADAMTS20, TWF1, TMEM117, NELL2, KNOP1P2, LOC124902923, AMIGO2, PCED1B, PFKM,
KANSL2, DDX23, WNT1, DDN-AS1, C1QL4, KCNH3, AC020612.4, FMNL3, AC025154.1, ASIC1, COX14, AC074032.1, TMPRSS12, SMAGP, BIN2, TMDD1, FIGNL2-DT, FIGNL2, ANKRD33, LINC03233, HOXC13-AS, HOTAIR, CMARR, AC027287.2, GDF11,
SUOX, RPS26, AC034102.3, NABP2, COQ10A, ENSG00000144785, CNPY2, STAT2, ATP5F1B, ENSG00000278400, STAT6, LRP1, NXPH4, STAC3, ARHGAP9, MARS1, MIR616, OS9, AGAP2-AS1, TSPAN31, CYP27B1, ATP23, AVPR1A, ENSG00000279444, DPY19L2,
AC025576.2, TBK1, AC135279.4, GNS, ENSG00000288591, ENSG00000255866, HMGA2, ENSG00000225422, HELB, IL26, ZFC3H1, THAP2, FAABTP, AC011601.1, CAPS2, GLIPR1L1, AC121761.2, BBS10, KITLG, ENSG00000252850, LOC105369885, RNU7-120P, ATP2B1, ATP2B1-AS1, DCN,
BTG1, NUDT4, MRPL42, CRADD, NDUFA12, ENSG00000289437, ENSG00000289510, SNRPF, SNRPF-DT, AC007656.4, RNU4-41P, TMPO, TMPO-AS1, RN7SL176P, ARL1, RPL9P24, WASHC3, ASCL1, C12orf42, TDG, ENSG00000288744, ENSG00000257773, CRY1, AC078929.1, ASCL4,
AC126177.3, CMKLR1, DAO, AC007637.1, FOXN4, RNU4-32P, ANKRD13A, ENSG00000280426, HVCN1, BRAP, ACAD10, ALDH2, MAPKAPK5, MAPKAPK5-AS1, ENSG00000292259, NAA25, TRAFD1, RPL6, DTX1, MIR7106, SLC8B1, AC009731.1, TBX3-AS1, TBX3, AC078880.1,
AC078880.4, FBXW8, TESC, ENSG00000258285, KSR2, PEBP1, LINC00934, RAB35, RAB35-AS1, RPLP0, PXN-AS1, PXN, TRIAP1, GATC, CABP1, CABP1-DT, ACADS, SPPL3, ENSG00000286493, LOC124900320, ENSG00000223538, PSMD9, ENSG00000256950, AC069503.4, AC069503.1,
B3GNT4, ENSG00000257097, ZCCHC8, AC127002.2, HCAR1, VPS37B, OGFOD2, ENSG00000256028, ENSG00000280381, PITPNM2, MPHOSPH9, MTRFR, LOC105370047, ENSG00000279121, ENSG00000278973, ENSG00000279087, UBC, TMEM132B, ENSG00000255595, ENSG00000286386, FZD10, FZD10-AS1, ENSG00000256810, ENSG00000230294, ENSG00000280319,
AC073578.2, AC073578.5, SFSWAP, PUS1, ENSG00000255992, GALNT9, ENSG00000255916, AC131212.1, PGAM5, ANKLE2, ZNF605, LOC124903064, ZNF26, TPTE2-AS1, MPHOSPH8, ST6GALNAC4P1, ZMYM2, GJA3, ENSG00000260131, LOC124900339, SKA3, MRPL57, LOC124903135, TNFRSF19, C1QTNF9,
ATP12A, AL391560.2, NUP58, AL590787.1, RN7SL741P, RNF6, AL138966.2, CDK8, WASF3, AL159978.1, RASL11A, GTF3A, LINC00543, CDX2, FLT3, SLC46A3, AL353648.1, USPL1, ENSG00000237879, TEX26, TEX26-AS1, B3GLCT, ENSG00000226968, RFC3, LINC00457,
CCNA1, ENSG00000279025, ENSG00000236354, KBTBD7, EPSTI1, ENOX1, AL162713.2, CCDC122, LACC1, ENSG00000226519, ENSG00000230731, ENSG00000289852, ENSG00000225727, ZC3H13, CPB2-AS1, LRCH1, AL161421.1, ENSG00000186047, DHRS12, ENSG00000231856, THSD1, CKAP2-DT, CKAP2, CNMD, LINC00458,
DIS3, PIBF1, KLF12, ENSG00000289644, UCHL3, ENSG00000261553, SLAIN1, MIR3665, LOC780529, NDFIP2, NDFIP2-AS1, AL445647.1, GPC5, RN7SL585P, SOX21-AS1, HS6ST3, ZIC2, LINC00554, TMTC4, ENSG00000289594, NALF1, TNFSF13B, AL162497.1, COL4A2, COL4A1,
COL4A2-AS1, ARHGEF7-AS2, LINC00354, TUBGCP3, ENSG00000235280, ENSG00000289354, LAMP1, ENSG00000233613, TFDP1, TMEM255B, CHAMP1, PIP4P1, ZNF219, TRAJ33, TRAJ32, TRAJ4, TRAJ3, ENSG00000259003, ENSG00000259054, MMP14, HAUS4, MIR4707, RNF212B, PABPN1, ENSG00000258887,
FITM1, PSME1, IRF9, TM9SF1, ENSG00000288820, PRKD1, ENSG00000287142, G2E3, AP4S1, STRN3, ARHGAP5, ENSG00000258655, AL161851.2, EAPP, INSM2, PAX9, AL121790.2, CLEC14A, LOC112268136, SEC23A, SEC23A-AS1, TRAPPC6B, LRFN5, ENSG00000259155, KLHDC2,
RN7SL3, SOS2, ABHD12B, TMX1, PTGER2, ENSG00000289424, ERO1A, PSMC6, OTX2, GPR135, CCDC175, RTN1, PCNX4, PCNX4-DT, MNAT1, PRKCH-AS1, HIF1A-AS3, MTHFD1, ENSG00000234911, FNTB, AL359232.1, ATP6V1D, EIF2S1, PLEK2, ARG2,
ZFYVE26, AL133313.1, ACTN1-DT, CCDC177, SRSF5, LOC646548, ENSG00000259033, COX16, TTC9, TTC9-DT, ENSG00000259115, MIR7843, DPF3, ACOT4, ENSG00000288797, BBOF1, ENTPD5, AC005519.1, ABCD4, SYNDIG1L, FCF1, AREL1, PGF, MLH3, NEK9,
AL049780.2, BATF, TTLL5, ERG28, IFT43, ESRRB, ENSG00000289347, LINC02289, ENSG00000201384, NGB, AHSA1, VIPAS39, SNW1, SLIRP-OT1, NRXN3, GTF2A1, SEL1L, GALC, AL162171.1, FOXN3, PSMC1, AL161662.1, LINC00642, LINC02317, ENSG00000258935,
LINC02321, AL135818.3, ENSG00000279286, FBLN5, TRIP11, ATXN3, CPSF2, NDUFB1, AL133240.1, CHGA, UBR7, GON7, UNC79, AL122023.1, PRIMA1, FAM181A-AS1, FAM181A, SERPINA3, TUNAR, BDKRB1, HHIPL1, MIR345, AL132711.1, ENSG00000225746, LOC124903387,
AL049836.2, DYNC1H1, ENSG00000289862, TNFAIP2, ENSG00000259717, ENSG00000259374, CKB, RNU7-160P, ATP5MJ, MIR203A, MIR203B, AL583722.3, INF2, ADSS1, VESTAR, PLD4, LOC124903398, MIR6765, JAG2, BTBD6, TMEM121, IGHV4-80, HERC2P2, NIPA1, SNRPN

Transcription factor: TFAP2A (transcription factor AP-2 alpha)
